G12580WI
Homo sapiens, Enrichr library GlyGen Glycosylated Proteins 2022

Set type: proteins carrying a glycan
Resource: https://www.glygen.org/

Genes (14):
- C2 (complement C2)
- C5 (complement C5)
- CRYBG1 (crystallin beta-gamma domain containing 1)
- EPG5 (ectopic P-granules 5 autophagy tethering factor)
- KLK3 (kallikrein related peptidase 3)
- MAST1 (microtubule associated serine/threonine kinase 1)
- MEGF8 (multiple EGF like domains 8)
- MERTK (MER proto-oncogene, tyrosine kinase)
- MMRN1 (multimerin 1)
- NAV2 (neuron navigator 2)
- PPP6R3 (protein phosphatase 6 regulatory subunit 3)
- SERPINA6 (serpin family A member 6)
- SERPING1 (serpin family G member 1)
- TRPC6 (transient receptor potential cation channel subfamily C member 6)
